# GO0030238 male sex determination

Organism: Rattus norvegicus
Source: miEAA, miRWalk GO mature

microRNAs (3):
rno-miR-378a-3p, rno-miR-133b-3p, rno-miR-320-3p
